Gene set: GO:0042603
Species: Homo sapiens
Database: Enrichr library Jensen COMPARTMENTS
Set type: proteins located in a subcellular compartment
Resource: http://compartments.jensenlab.org/

Genes (90):
- VIP (vasoactive intestinal peptide)
- IL1B (interleukin 1 beta)
- CD68 (CD68 molecule)
- LENEP (lens epithelial protein)
- KDM5D (lysine demethylase 5D)
- CALCR (calcitonin receptor)
- HTRA3 (HtrA serine peptidase 3)
- CADM1 (cell adhesion molecule 1)
- SULT1A1 (sulfotransferase family 1A member 1)
- HMGA2 (high mobility group AT-hook 2)
- IL6 (interleukin 6)
- PRCC (proline rich mitotic checkpoint control factor)
- ITGAX (integrin subunit alpha X)
- TNFSF13B (TNF superfamily member 13b)
- REN (renin)
- PAX2 (paired box 2)
- PRG4 (proteoglycan 4)
- MMP2 (matrix metallopeptidase 2)
- HCCS (holocytochrome c synthase)
- LUC7L3 (LUC7 like 3 pre-mRNA splicing factor)
- HABP2 (hyaluronan binding protein 2)
- CDK2AP1 (cyclin dependent kinase 2 associated protein 1)
- HELLS (helicase, lymphoid specific)
- CLPX (caseinolytic mitochondrial matrix peptidase chaperone subunit X)
- IL13 (interleukin 13)
- LIAS (lipoic acid synthetase)
- CD4 (CD4 molecule)
- DPT (dermatopontin)
- ADAM9 (ADAM metallopeptidase domain 9)
- ANOS1 (anosmin 1)
- ASIC1 (acid sensing ion channel subunit 1)
- RPS23 (ribosomal protein S23)
- COL1A2 (collagen type I alpha 2 chain)
- PHEX (phosphate regulating endopeptidase X-linked)
- SUMF2 (sulfatase modifying factor 2)
- LRP5 (LDL receptor related protein 5)
- AMD1 (adenosylmethionine decarboxylase 1)
- CAMP (cathelicidin antimicrobial peptide)
- MLANA (melan-A)
- DCT (dopachrome tautomerase)
- CLPB (ClpB family mitochondrial disaggregase)
- TBXAS1 (thromboxane A synthase 1)
- RNF170 (ring finger protein 170)
- IL10 (interleukin 10)
- TGFB1 (transforming growth factor beta 1)
- ASIC2 (acid sensing ion channel subunit 2)
- ADAM15 (ADAM metallopeptidase domain 15)
- UBASH3A (ubiquitin associated and SH3 domain containing A)
- MYBPH (myosin binding protein H)
- LTA (lymphotoxin alpha)
- ELANE (elastase, neutrophil expressed)
- NDUFS2 (NADH:ubiquinone oxidoreductase core subunit S2)
- CXCL8 (C-X-C motif chemokine ligand 8)
- LY96 (lymphocyte antigen 96)
- WDFY2 (WD repeat and FYVE domain containing 2)
- TIMP2 (TIMP metallopeptidase inhibitor 2)
- CDH3 (cadherin 3)
- ASIC3 (acid sensing ion channel subunit 3)
- GLS2 (glutaminase 2)
- CDSN (corneodesmosin)
- FBN2 (fibrillin 2)
- CHRM3 (cholinergic receptor muscarinic 3)
- CD209 (CD209 molecule)
- TMEM79 (transmembrane protein 79)
- KLK3 (kallikrein related peptidase 3)
- LXN (latexin)
- TNFRSF13B (TNF receptor superfamily member 13B)
- CYP11B2 (cytochrome P450 family 11 subfamily B member 2)
- TLR4 (toll like receptor 4)
- CPAMD8 (C3 and PZP like alpha-2-macroglobulin domain containing 8)
- 18S
- TMF1 (TATA element modulatory factor 1)
- LAX1 (lymphocyte transmembrane adaptor 1)
- PTPRO (protein tyrosine phosphatase receptor type O)
- SCGB1D2 (secretoglobin family 1D member 2)
- HLA-DRA (major histocompatibility complex, class II, DR alpha)
- CD79A (CD79a molecule)
- MSLNL (mesothelin like)
- TGFB3 (transforming growth factor beta 3)
- WTIP (WT1 interacting protein)
- SULT1A2 (sulfotransferase family 1A member 2)
- C3 (complement C3)
- BLNK (B cell linker)
- SMAD3 (SMAD family member 3)
- COL3A1 (collagen type III alpha 1 chain)
- ADAMTS2 (ADAM metallopeptidase with thrombospondin type 1 motif 2)
- COL5A1 (collagen type V alpha 1 chain)
- UGDH (UDP-glucose 6-dehydrogenase)
- CD40LG (CD40 ligand)
- ADAMTS3 (ADAM metallopeptidase with thrombospondin type 1 motif 3)
